# PLK2 (polo like kinase 2)

Organism: Homo sapiens
Source: PTMsigDB
Category: kinase substrate sites from in vitro kinase-to-phosphosite screens

Substrates and sites (27):
- CAMSAP2 (calmodulin regulated spectrin associated protein family member 2): S495
- EIF4EBP1 (eukaryotic translation initiation factor 4E binding protein 1): S112
- NUCKS1 (nuclear casein kinase and cyclin dependent kinase substrate 1): S132
- INF2 (inverted formin 2): S1188; S1194
- SET (SET nuclear proto-oncogene): S108
- TMSB10 (thymosin beta 10): S12
- ZNF593 (zinc finger protein 593): S98
- SYAP1 (synapse associated protein 1): S313
- AKAP12 (A-kinase anchoring protein 12): S276
- WDR44 (WD repeat domain 44): S194
- GCSH (glycine cleavage system protein H): S160
- TPM4 (tropomyosin 4): T241
- YWHAG (tyrosine 3-monooxygenase/tryptophan 5-monooxygenase activation protein gamma): T210
- EIF5B (eukaryotic translation initiation factor 5B): S135
- CLNS1A (chloride nucleotide-sensitive channel 1A): S102
- TPM3 (tropomyosin 3): T241
- SON (SON DNA and RNA binding protein): S154
- NOLC1 (nucleolar and coiled-body phosphoprotein 1): S638; S644
- PTGES3 (prostaglandin E synthase 3): S113
- GAPVD1 (GTPase activating protein and VPS9 domains 1): S740
- PEX19 (peroxisomal biogenesis factor 19): S109
- SF3B2 (splicing factor 3b subunit 2): S289
- CHAMP1 (chromosome alignment maintaining phosphoprotein 1): S633
- ATP5F1A (ATP synthase F1 subunit alpha): S53
- YWHAE (tyrosine 3-monooxygenase/tryptophan 5-monooxygenase activation protein epsilon): T208
- HNRNPH1 (heterogeneous nuclear ribonucleoprotein H1): S63
- FTSJ3 (FtsJ RNA 2'-O-methyltransferase 3): S688
